Organism: Rattus norvegicus
Source: Alliance of Genome Resources disease annotations
Evidence codes: IEA electronic annotation

Associated genes (1):
- Zbtb24 (zinc finger and BTB domain containing 24): implicated via orthology, IEA based on zbtb24 (Dre)

Further genes annotated to more specific terms (3):
- Hells (helicase, lymphoid specific)
- Dnmt3b (DNA methyltransferase 3 beta)
- Cdca7 (cell division cycle associated 7)

Disease: immunodeficiency-centromeric instability-facial anomalies syndrome
A syndrome characterized by immunodeficiency, rearrangements in the vicinity of the centromeres of chromosomes 1, 9, and 16 and facial anomalies in most cases.
Identifier: DOID:0090007
Synonyms: centromeric instability, immunodeficiency syndrome; ICF syndrome; immunodeficiency syndrome, variable
Parent terms: is a autosomal recessive disease; is a primary immunodeficiency disease; is a Chromosome Aberrations; is a Craniofacial Abnormalities
Child terms with annotated genes: immunodeficiency-centromeric instability-facial anomalies syndrome 1 (1); immunodeficiency-centromeric instability-facial anomalies syndrome 2 (1); immunodeficiency-centromeric instability-facial anomalies syndrome 3 (1); immunodeficiency-centromeric instability-facial anomalies syndrome 4 (1)
